Organism: Caenorhabditis elegans
Source: WormEnrichr library RNAi Phenotypes WormBase 2018
Set type: genes associated with a phenotype

Genes (17):
- ama-1 (DNA-directed RNA polymerase II subunit RPB1)
- apr-1 (Adenomatous polyposis coli protein;Adenomatous polyposis coli protein-related protein 1)
- arf-1 (ADP-ribosylation factor 1-like 2)
- arf-5 (ADP-ribosylation factor)
- arf-6 (ADP-ribosylation factor 6)
- bar-1 (Beta-catenin/armadillo-related protein 1)
- cnt-2 (Arf-GAP with ANK repeat and PH domain-containing protein cnt-2)
- dyn-1 (Dynamin)
- lit-1 (Serine/threonine kinase NLK)
- mab-5 (Homeobox protein mab-5)
- mes-1 (Protein mes-1)
- mig-5 (Segment polarity protein dishevelled homolog mig-5)
- mom-5 (Protein mom-5)
- pkc-3 (Protein kinase C-like 3)
- pop-1 (Protein pop-1)
- rab-5 (small monomeric GTPase)
- wrm-1 (Armadillo repeat-containing protein wrm-1)

Gene set: asymmetric cell division variant WBPhenotype:0001585
